Organism: Escherichia coli K-12
Source: Gene Ontology annotations
Aspect: biological process
Evidence codes: IEA electronic annotation; IMP mutant phenotype

Genes annotated directly (4):
- bcsB (cellulose synthase periplasmic subunit): involved in, IEA
- bcsA (cellulose synthase catalytic subunit): involved in, IEA
- galF (UTP:glucose-1-phosphate uridylyltransferase, low activity): involved in, IEA
- galU (UTP--glucose-1-phosphate uridylyltransferase): acts upstream of or within, IMP PMID:13979281; IMP PMID:8169209 | involved in, IEA

GO term: UDP-alpha-D-glucose metabolic process
The chemical reactions and pathways involving UDP-alpha-D-glucose, a substance composed of alpha-D-glucose in glycosidic linkage with uridine diphosphate.
Identifier: GO:0006011
Synonyms: UDP-glucose metabolism
Parent terms: is a nucleotide-sugar metabolic process
